GO term: interleukin-17-mediated signaling pathway
Species: Bos taurus
Database: Gene Ontology annotations
Description: The series of molecular signals initiated by interleukin-17 binding to its receptor on the surface of a target cell, and ending with the regulation of a downstream cellular process, e.g. transcription.
Identifier: GO:0097400
Synonyms: IL-17-mediated signaling pathway; IL-17-mediated signalling pathway; interleukin-17-mediated signalling pathway
Parent terms: is a cytokine-mediated signaling pathway; part of cellular response to interleukin-17
Aspect: biological process
Evidence codes: IBA biological aspect of ancestor; IEA electronic annotation

Genes annotated directly (3):
- IL17RA (interleukin 17 receptor A): involved in, IBA; IEA
- IL17RE (interleukin 17 receptor E): involved in, IBA
- IL17REL (interleukin 17 receptor E like): involved in, IBA

Genes annotated directly: involved in, IEA (8):
IKBKE IL17A NOTCH1 TRAF2 TRAF3IP2 TRAF5 TRAF6 USP25
